# chloride channel complex

Organism: Homo sapiens
Source: Harmonizome dataset GO Cellular Component Annotations 2015
Set type: cellular component

An ion channel complex through which chloride ions pass. (Gene Ontology, GO_0034707)

Genes (49):
CLIC3, GABRG1, CLCN1, GLRA4, GABRB3, GABRA1, GABRB2, CLIC2, CLIC1, GABRA2, GABRR1, GABRA4, GABRR2, GLRA3, TTYH2, CFTR, ANO1, ANO6, FXYD3, ANO2, CLCN2, GABRB1, GABRP, GABRG3, GLRA1,
FXYD1, BEST3, CLCNKB, CLCC1, CLIC4, BEST1, GLRB, GABRA6, TTYH3, CLIC5, GABRE, GABRA3, CLCNKA, GABRD, GABRA5, TTYH1, GABRR3, GABRG2, CLIC6, SLC26A6, GLRA2, BEST2, BEST4, GABRQ

Link: http://amigo.geneontology.org/amigo/term/GO:0034707
